# calcium ion transmembrane transporter activity

Organism: Mus musculus
Source: Gene Ontology annotations
Aspect: molecular function
Evidence codes: IBA biological aspect of ancestor; IDA direct assay; IEA electronic annotation; IMP mutant phenotype; ISO sequence orthology

Enables the transfer of calcium (Ca) ions from one side of a membrane to the other.

Genes annotated directly (9):
- Atp2a3 (ATPase, Ca++ transporting, ubiquitous): enables, ISO; IEA
- Atp2b1 (ATPase, Ca++ transporting, plasma membrane 1): enables, IEA; ISO
- Atp2b3 (ATPase, Ca++ transporting, plasma membrane 3): enables, ISO
- Atp2b4 (ATPase, Ca++ transporting, plasma membrane 4): enables, IEA; ISO
- Hrh1 (histamine receptor H1): enables, ISO PMID:10998353
- Slc24a5 (solute carrier family 24, member 5): enables, IDA PMID:27093457
- Slc8a2 (solute carrier family 8 (sodium/calcium exchanger), member 2): enables, IMP (occurs in CA1 field of hippocampus; part of calcium ion export across plasma membrane; occurs in hippocampal neuron) PMID:17884163
- Tmem165 (transmembrane protein 165): enables, IBA
- Trpm6 (transient receptor potential cation channel, subfamily M, member 6): enables, IEA; ISO

Further genes annotated to more specific terms (132):
Ano9, Anxa5, Asic3, Atp13a4, Atp2a1, Atp2a2, Atp2b2, Atp2c1, Atp2c2, Bnip1, Cachd1, Cacna1a, Cacna1b, Cacna1c, Cacna1d, Cacna1e, Cacna1f, Cacna1g, Cacna1h, Cacna1i, Cacna1s, Cacna2d1, Cacna2d2, Cacna2d3, Cacna2d4,
Cacnb1, Cacnb2, Cacnb3, Cacnb4, Cacng1, Cacng2, Cacng3, Cacng4, Cacng5, Cacng7, Cacng8, Calhm1, Catsper1, Catsper2, Catsper3, Catsper4, Faim2, Ghitm, Gpm6a, Gria1, Gria2, Gria3, Grik1, Grik2, Grik3,
Grin1, Grin2a, Grin2b, Grin2d, Grin3a, Grin3b, Grina, Grm7, Htr1b, Itpr1, Itpr2, Itpr3, Letm1, Mcoln1, Mcoln2, Mcoln3, Mcu, Ncs1, Oprm1, Orai1, Orai2, Orai3, P2rx1, P2rx4, Panx1,
Panx3, Pkd1, Pkd1l1, Pkd1l2, Pkd1l3, Pkd2, Pkd2l1, Pkd2l2, Pkdrej, Psen1, Rimbp2, Ryr1, Ryr2, Ryr3, Sec61a1, Slc24a1, Slc24a2, Slc24a3, Slc24a4, Slc30a1, Slc30a10, Slc8a1, Slc8a3, Slc8b1, Stim1,
Stim2, Tmbim1, Tmbim4, Tmbim6, Tmc1, Tmc2, Tmco1, Tmem37, Tmem65, Tpcn1, Tpcn2, Trpa1, Trpc1, Trpc2, Trpc3, Trpc4, Trpc5, Trpc6, Trpc7, Trpm1, Trpm2, Trpm3, Trpm4, Trpm7, Trpm8,
Trpv1, Trpv2, Trpv3, Trpv4, Trpv5, Trpv6, Tspoap1

Identifier: GO:0015085
Parent terms: is a metal ion transmembrane transporter activity
Child terms with annotated genes: calcium channel activity (120); P-type calcium transporter activity (11); calcium:monoatomic cation antiporter activity (14)
